Gene list: DK1-CDG ORPHA:91131
Species: Homo sapiens
Database: Enrichr library Orphanet Augmented 2021
Set type: genes associated with a disease
Resource: http://www.orphadata.org/

Genes (101):
AAR2, AHCY, AIMP2, ALG1, ALG3, ATG101, BYSL, CALR, CCDC51, CCDC86, CCT7, CDK4, DDOST, DOLK, DOLPP1, DPAGT1, DPH2, DPP3, EEF2KMT, EIF3I, ERAL1, FDX2, FKBPL, HGH1, HPS6,
HSD17B10, HYAL2, IFRD2, INTS5, IPO4, ISOC2, JAGN1, LMAN2L, LRRC42, MCAT, METTL1, METTL13, MPDU1, MPV17L2, MRPL17, MRPS2, MUL1, MYDGF, NAGLU, NAXE, NPM3, NSDHL, PARS2, PDIA4, PDIA6,
PEMT, PES1, PHB1, PIGT, PIGU, POLD2, POLDIP2, POP7, PPIB, PPIL1, PRDX4, PRMT5, PSMB5, PSMB7, PSMC3, PSMD3, RNF25, RNF26, RPN1, RPN2, RRP9, SCAMP3, SEC13, SEC61A1, SHMT2,
SLC35A2, SLC35B2, SLC39A1, SLC39A7, SLC52A2, SLC61A1, SRPRB, STOML2, STT3A, SURF4, TARBP2, TBL2, TCTN3, TIMM23, TLCD1, TMED9, TMEM147, TMEM177, TMX2, TUBG1, UFSP1, VCP, VPS25, YIF1A, ZBTB9,
ZDHHC16
